Disease: autosomal recessive nonsyndromic deafness 25
Species: Caenorhabditis elegans
Database: Alliance of Genome Resources disease annotations
Description: An autosomal recessive nonsyndromic deafness that is characterized by prelingual onset with moderate to profound, progressive hearing loss and has material basis in mutation in the GRXCR1 gene on chromosome 4p13.
Identifier: DOID:0110483
Synonyms: autosomal recessive deafness 25; AUTOSOMAL RECESSIVE NONSYNDROMIC HEARING LOSS 25; DFNB25
Parent terms: is a autosomal recessive nonsyndromic deafness
Evidence codes: IEA electronic annotation

Associated genes (1):
- Y46E12A.3 (Glutaredoxin domain-containing protein): implicated via orthology, IEA based on GRXCR1 (Hsa)
